Organism: Homo sapiens
Source: miEAA, miRPathDB GO Biological process mature

microRNAs (8):
hsa-miR-127-3p, hsa-miR-200c-3p, hsa-miR-214-3p, hsa-miR-25-3p, hsa-miR-29b-3p, hsa-miR-32-5p, hsa-miR-423-3p, hsa-miR-92b-3p

microRNA set: IRE1-mediated unfolded protein response
